outward rectifier potassium channel activity
Homo sapiens, Harmonizome dataset GO Molecular Function Annotations 2023

Catalysis of the transmembrane transfer of a potassium ion by an outwardly-rectifying voltage-gated channel. An outwardly rectifying current-voltage relation is one where at any given driving force the outward flow of K+ ions exceeds the inward flow for the opposite driving force. (Gene Ontology, GO_0015271)

Link: http://amigo.geneontology.org/amigo/term/GO:0015271
Set type: molecular function
Association: gene-molecular function associations from curated gene annotations
Measurement: association by literature curation

Genes (11):
KCNT2 PKD2 KCNK18 KCNQ1 KCNA5 KCND1 KCNT1 KCND3 KCND2 KCNK2 KCNIP2
